Gene set: hesx1
Organism: Homo sapiens
Source: Harmonizome dataset GeneRIF Biological Term Annotations
Set type: biological term
Association: gene-biological term associations from literature-supported statements describing functions of genes
Measurement: association by literature curation
HESX homeobox 1. This gene encodes a conserved homeobox protein that is a transcriptional repressor in the developing forebrain and pituitary gland. Mutations in this gene are associated with septooptic dysplasia, HESX1-related growth hormone deficiency, and combined pituitary hormone deficiency. [provided by RefSeq, Jul 2008] (NCBI Entrez Gene Database, 8820)

Genes (13):
- MIR150 (microRNA 150)
- HESX1 (HESX homeobox 1)
- SOX3 (SRY-box transcription factor 3)
- DNMT1 (DNA methyltransferase 1)
- POU1F1 (POU class 1 homeobox 1)
- LHX4 (LIM homeobox 4)
- PROP1 (PROP paired-like homeobox 1)
- TLE3 (TLE family member 3, transcriptional corepressor)
- TLE1 (TLE family member 1, transcriptional corepressor)
- CTNNB1 (catenin beta 1)
- SOX2 (SRY-box transcription factor 2)
- OTX2 (orthodenticle homeobox 2)
- LHX2 (LIM homeobox 2)
